Organism: Homo sapiens
Source: TFLink, small- and large-scale evidence (part 2 of 3)

Targets, continued:
TBXAS1, KCTD15, DCAF11, ZNF320, PSPC1, NHP2, FAM117A, ZP2, PEX19, CERT1, CDH18, SLC25A27, PHLDA3, WDR45B, GRAMD1C, HUWE1, ATOX1, ZFYVE21, DIP2C-AS1, STAU1, WDR20, TIGAR, PNKD, NDUFS4, SH3RF2,
UTP11, JMJD7, CCAR1, RNMT, LCP2, CCDC6, CEP164, LRP6, PSMA1, CCDC24, PTPRK, HMGCR, OOSP2, ANGPT2, MT-ND2, DCUN1D1, TDRD9, TRIM9, MIR1915HG, NACA, TARS3, KIF13A, PTPN12, RELN, PRR34,
TRAK2, ADGRB3, LRRC41, NCBP3, CAMTA2, PABPC4, PPFIA1, CACFD1, PSMA4, CSNK2A2, UACA, MEIOC, CNOT6, SRP72, ANKRD16, PABPC1, TRIT1, IGFL2, ANKHD1, SDHA, ZBP1, MARK4, ANAPC10, PWWP3A, METAP1,
FCHSD1, FADD, GP5, NCOA2, MAP3K9, CD160, PPP1CB, CMPK2, STX17, DHX16, POU2F2, MARVELD2, SLC51A, GDAP2, ETV1, CAPRIN2, WDR26, TRAJ50, GMDS, BAX, YES1, ADAMTS20, MED24, SEC31A, TMSB10,
FKBP4, TGS1, TRAJ33, GSDME, GATAD1, PPM1K, TRAV13-1, MDH1B, FRYL, SYNJ2BP-COX16, PITX2, SEL1L3, ERH, PICALM, ADAT1, EHF, ZFP91-CNTF, CLP1, TSPOAP1, SIDT2, MYO3A, RGS7, MYPN, TSPAN5, LRBA,
THAP12, HNRNPA3, OR11H2, DR1, CTNNBL1, PARD6G, ALDH9A1, NCF4, KLRC4-KLRK1, DAG1, NECAP1, DNAH5, MED17, DST, COL24A1, ABHD10, PRIMA1, GPAM, TIPARP, NUP98, NAALADL1, BEND4, ARHGEF37, TRPV6, CLCN3,
GEMIN8, CDC42EP1, OGFOD3, SYT16, ECD, PRM2, HOOK3, PALLD, IFIT2, KLHL27, VASP, ARLN, SLC29A2, C2CD5, HERC1, TAFA1, FN1, TTC5, NT5C1B, TMX3, SNRPE, CYTIP, ERBB2, FRMD4B, GEMIN2,
FBXO7, CACYBP, SAV1, NFE2L1, MCM4, CTNNA1, CC2D2B, TACO1, RAB2A, PIGY, NELFA, TTC4, TMEM26, LSM14A, IFI27L1, PSMD13, PGC, PLG, CARMIL1, PTPRQ, FABP4, RAD17, MICALL1, ZDHHC20, HDAC1,
RMDN1, SWAP70, RSPH3, MARCHF6, SLC22A10, ZNF366, IQCK, CHEK2, CLEC2D, LYAR, ZBTB33, PRICKLE2, NFS1, DDI2, PCSK5, HASPIN, VWA3B, SDF2, FOLH1, MRPL17, TPK1, YIF1A, BCL2L1, SERP1, UQCRQ,
ADAM32, GIPC2, WDTC1, PTPRA, TERF2, CDKL2, KRTAP20-4, DCBLD1, ODC1, HSPBAP1, PLB1, TBCE, HOXA3, LIPT2, NME6, ACAD10, ARIH1, PIGT, RPL10A, ZEB2, COX20, ROCK1, R3HDM1, CDHR3, ATXN2,
UST, LSP1, CHD5, NTPCR, KBTBD3, ZNF697, TLK2, GFPT2, NFAT5, KIFC3, PLXDC2, PDE12, PLCD3, SHMT1, SORT1, C15orf61, GALNT11, OR2A7, SELENOP, CASP9, PSMD14, CLDN8, DTNB, TLCD2, STK32C,
AEBP2, PPP2R5B, ATF4, PIWIL2, CZIB, AGR2, RAI2, IPPK, SEMA3C, DRAP1, NMT1, CHRNB4, WDR49, ELP2, TMBIM6, LAMC2, NIFK, ROS1, AATF, CNTN2, PLGRKT, UTP18, MAP10, TMEM232, TMEM255B,
FDCSP, PCM1, TMEM154, E2F7, FOS, LACTB2, LRMDA, RESF1, EFCAB6, MED13L, ZNF581, POLD3, NMBR, LEMD1, ASB17, RASA1, FXYD3, KRT20, ACOX3, MON2, C8orf76, PIH1D1, BCL2L11, YKT6, VAV3,
RAB32, TBCCD1, SDAD1, MPIG6B, PRKAR2A, IGKJ4, LUC7L2, AP1M2, CNOT7, MPP3, MLLT3, FCGR2A, FMC1, ACTR8, ERCC6, LMAN1, ARNT, SOX5, CFAP52, ODF2, AIG1, ZNF451, FAM24B, ZFX, LMNB2,
ADGRA3, MYH2, HPCAL1, H3-3A, FBXO46, PAX8, KRT80, GRHL2, CHRNB3, JAGN1, TMEM79, VPS18, AKR1E2, STXBP4, PDLIM5, PDE9A, ADH1C, DNAJC24, TMEM263, APIP, SIPA1L1, CREM, MDH2, NUP155, DCLK1,
TFR2, ETV3L, SGMS1, CDC23, ABRACL, EWSR1, CENPT, CISD1, HNRNPUL2, ADAT2, ZNF627, NLRC5, TBC1D7, GALNT16, CACNA1D, SALL4, OXGR1, DUSP1, CLSTN3, USP2, MT-ND1, SYNPO, EPC1, TPM4, KIF23,
ANTXRL, ZC3H13, HEXIM2, RLIG1, MSR1, C1QTNF6, WARS2, KCNK4, RPL22L1, USP45, HAVCR2, GTF2H2C, AGO3, RPS8, MVB12B, FRMD3, ABCG1, UFL1, IL31RA, AGAP6, CARS2, NUDT12, USP24, USF1, KCNQ3,
RMDN2, TDRD3, KLHL22, FNIP1, SLC15A4, SLC43A2, CEP85L, SLC15A2, FBH1, MAN1B1, GLA, PRP4K, GSTO2, LCMT1, OR4K15, STAB2, PLS3, RNF181, HSPA4L, C6orf136, GNG4, PIGL, P2RY14, AIP, KDM5B,
IFI44L, TRAV8-6, MMP12, NTHL1, TSLIG3A, SMIM36, SMAD4, ANKHD1-EIF4EBP3, CDK12, IRAG2, NSUN2, PLET1, KRTAP1-4, HSPB1, ANP32E, FMN2, SOWAHB, PLD1, SETD7, PTGR2, ELP6, PAG1, ATRX, MBP, TSHZ1,
CDS1, BAZ2A, ANO4, DYNLRB2, GNG10, ATAD2B, IL6, HSD3B1, INHBA, IL18R1, NASP, CDC6, DNAJB6, LRRC8B, PTGER3, LRRC37B, C10orf90, CENPB, ZNF234, TRAPPC10, LRIT3, FAM227B, GRK5, CRBN, RAB37,
UBE2R2, DGKD, METTL17, VPS41, TRA2B, ADRA1D, EBLN2, MCUR1, BLTP1, SDHAF3, TMEM64, RERE, STYK1, C1orf21, PYROXD1, PADI4, LONRF2, BLOC1S2, ENPP3, SLC27A4, ATP5IF1, OR14J1, ADCK2, ARPC2, STX12,
S100A4, ABHD14A, SEC22B, SLC36A4, LRRC9, RSAD2, RPAIN, FNDC3B, ZNF423, MCUB, STK11IP, CYP2R1, DEK, SLC38A2, PPP4R3B, KDM3B, SAMD4B, VAMP1, LONRF1, TDRKH, SRGAP2C, MAPK8, BPI, HINT3, CSF3R,
ATP5MC2, DAP, SELPLG, KRT32, HEPN1, EEF1G, MS4A1, DHX15, RAB5A, OVGP1, COL9A3, PRIMPOL, SPRY1, TRDJ4, EAPP, CLASP1, VSIG10, ESRP2, KDELR2, ERAP2, UBR4, LRRK2, USP8, DEF6, MTDH,
ANKK1, TAGLN2, VMA12, DGKH, DENND1A, RPS6, CCDC196, PPP1R2, TEX2, ZNF788P, GPN3, SLC25A4, MAT1A, ENOX1, ZNF219, SMAD3, EMSY, ZNF843, SLIRP, GLG1, DCXR, CNTNAP3, SCOC, TCHHL1, OAZ1,
RPL17, VMAC, METTL4, FHOD1, ZFAND3, LDLR, CBFB, NPC2, IKZF1, CFDP1, YTHDC2, NSF, TM4SF1, PIGC, IWS1, MAP2, PRR4, TXNDC11, ZFHX4, RAB5IF, FOSL2, IFTAP, SCLT1, RNASEL, CST3,
FGFR1, SPCS3, SLTM, CTSE, XRRA1, CSGALNACT1, PTPRB, OR4K2, PIP5K1B, CYP2E1, FAF1, ATP5PB, ATP2B1, TRIM49D1, ATG4A, ATP10B, MS4A8, FAS, IFI27L2, MAB21L3, ITGA4, NTRK1, ARL8B, PSMC2, RAB11A,
PRCD, OAZ2, ATP6V0E1, ADAM22, OR2H2, LAMC1, CDK16, CDKL1, CAVIN4, CPLANE1, SKA1, UBE2D4, EXOC8, PMM1, IL10RA, MAPDA, SNCAIP, SAP30, MLF2, CCNG1, OASL, ZNF586, FMO5, RSU1, SDHC,
UBXN8, FABP6, ZNF107, WDR89, ANXA10, PSIP1, NUFIP2, INO80B-WBP1, WDR83, SNAP23, DUSP4, CNOT8, TFPI, ZBED5, CDC42SE1, MRO, GNPDA2, BLNK, TRAJ16, PSMD12, H6PD, TRBV10-2, BOD1, CELSR3, SLC31A1,
CSN2, FBLN5, ALG10, OXR1, KHDRBS1, INIP, HDC, CDH20, PAN3, NCAPD2, IPO9, HUS1, EMB, UBE4B, ZNF304, FRY, DDC, ZC2HC1A, AUTS2, CYTH1, CASP10, HDAC9, PPP6R1, HSD17B12, PRMT3,
DNAJC5B, TRIM4, PDIA5, SIPA1L3, AAGAB, TPST1, CCAR2, SMIM10L1, TTK, JDP2, RBMS3, LHFPL5, FAM174C, EIF2B5, VPS35, HSPA4, RNF128, POC1A, ZFYVE16, MGAT2, NPHP1, FPGS, SPG11, ALAD, SLC30A6,
IGLV3-32, METTL3, ADPGK, LGMN, OPRPN, SPART, LIPK, WDR13, GP6, CLSTN2, CRYL1, HIVEP1, THOC2, MYL6B, NCKAP1L, PRKAA1, MED1, STMP1, MPPE1, TMEM127, PSMD9, ADH1A, ADRA1A, C4BPB, GID8,
HERC2, UNC13B, RBM19, PITX1, NXN, TMEM106C, EPB41L5, TBP, ZNF33A, KANSL1L, SFTPC, BIRC6, RFLNA, CNPY1, RASSF5, N4BP3, PALM2AKAP2, SKAP1, RPAP3, PLD2, NKTR, ARV1, TSPAN19, ADNP, CREBZF,
RXFP1, KLHL2, SLC71A2, ALG1L1P, STARD6, TCEAL8, NAA50, TEX38, DBI, SFT2D3, IP6K2, ZNF420, EXOSC8, SMIM10L2A, NUBPL, CLASP2, TRAK1, ZNF470, MT-ND4, HNRNPL, KCTD21, ANO6, CYP27A1, HES4, GPR171,
TMBIM4, SLC1A3, WDR47, TAMM41, SMIM20, MAK16, ISCU, ELAVL4, PDZD2, SLCO5A1, IL10RB, AHCYL1, SRSF9, MEAF6, H2AC7, CASZ1, PINX1, TMOD3, SAPCD2, TTC21B, PPP1R36, PPM1B, VPS72, GTF3A, GPR137C,
CAMSAP1, ZFP36, BRWD1, MPV17, GABRA5, BRMS1L, NAE1, HNRNPH2, HIBADH, SLC35D1, MED19, SETDB2, OR6J1, LCA5, BMERB1, HRH1, ACSL5, MAGI2, BPGM, MORN3, CEMIP2, PPP1R11, ZC3H12A, KCTD2, SOX6,
NDC80, BAD, RRH, TF, CLK1, SPRING, ST8SIA1, GPN2, NDUFAF7, SHC3, PRPF4, ZNF703, TRIM25, STAT2, CYFIP1, RAVER1, LPIN2, TANGO6, MYCBP2, NSUN6, EIF1B, CREG1, TNK1, CTDSPL2, CCNJL,
DUSP6, CACNA1C, MRPS33, ZKSCAN8, SNRK, SFMBT1, OAZ3, ZNF282, HAUS2, SLC9A5, CIROZ, DIRAS2, FAM153B, IL1B, SGMS2, FRG1, SCMH1, ISG20L2, ARHGDIB, EGFLAM, FAABTP, CETN3, CACNA1A, CADM2, VRK1,
NOL3, RANGRF, IFT122, GOLGA5, MORN5, TTC8, SPINK13, IFT70B, SEH1L, TENT4B, SLC35D4, EBNA1BP2, SUPT20H, UBA2, TESK2, SPIN1, MARCHF8, IFIT5, C11orf98, ACAD11, YBX3, WDR27, DIP2A, NUP42, SMURF2,
NOP10, CNTROB, MYRIP, BPHL, ESD, NADK, ANKRD26, PTPN13, SLC25A23, BAALC, ZC3H7A, SLC13A3, SMCHD1, AP3S1, SAMD5, ARCN1, BZW1, PPP1R3A, INPP5B, B3GNT4, OR10G2, FOXO3, DLG5, PPL, ATP9B,
ANKS6, PBLD, AVIL, PSORS1C1, ZHX1-C8orf76, SEMA6B, UBC, RAB10, GVQW3, SF3B5, C1orf74, THNSL2, ARPC3, PCNA, GDI2, PAAT, SLC4A7, LRRC4C, EMX2, LINGO1, CBX1, PDXK, MTMR14, HLA-DRA, BPNT1,
LMAN2L, CHMP4B, CHAC2, PASK, TAF3, HNRNPH1, PTPA, ZNF836, OVOL1, ARMH1, PPP1R15B, GARRE1, DYNC2I1, NARS1, DORIP1, ZFYVE26, SEMA5A, NARF, GPD1L, ABCF1, IL6ST, IGLV3-21, RCBTB1, DOP1B, PITPNB,
ATP12A, HDHD2, ANKRD55, TIGD2, RABEPK, ZMYND11, PKIG, CEP57L1, SUB1, KRTAP1-5, AGBL4, CCDC82, SLC29A3, SPRTN, OTC, ANKS1B, LRRC36, TBC1D32, CILK1, C1orf116, POLG, DCUN1D5, TMEM212, HKDC1, CREB3L3,
SETMAR, MCM3, CEP112, KIF11, CPNE4, HINT1, SHROOM3, PRPSAP1, LTK, MICOS10-NBL1, WDR74, MBNL1, ZNF623, TUBE1, SPIN4, OSBPL5, WAC, ZNF215, DUSP18, REV1, SASS6, ZNF181, RNASE11, TRDV2, KMT2E,
KLRC1, C5orf15, MPHOSPH9, PCNX1, NSUN4, POM121, ZNG1F, FOXO6, EIF5A, SIRAL2, ELMOD2, SEC61A1, PRAC1, PMVK, TUBAL3, EXOSC10, MRPL57, BTBD7, UBP1, SBSPON, LCE2C, EEF1A1, ANTXR1, GPC3, SCP2,
FREM3, TBPL1, ASPH, ADGRF4, SPIRE1, MORC3, WWTR1, LIFR, PNO1, PHF8, COA4, BBS7, STK24, MPC2, GSS, ETV5, TEX261, CES4A, IFNAR1, ADAM2, ATG14, RXRB, KLHL24, URGCP, DCAF10,
P3H2, NEURL3, RCN2, FLG, BTN3A2, SND1, GRIA2, CTNND1, UBE2H, TRAJ48, GLS, DENND6A, CPLANE2, EIF3H, CNTN5, SLC25A26, HNRNPA1, GNG5, LYRM4, CPEB4, HM13, EMC4, MAPK7, KCTD9, IRX3,
NDUFA8, UBXN6, TSPAN1, PACRG, SLC35A2, TPH2, STYXL1, BMP2K, ACACA, NANP, ZNF775, ELK4, YAE1, NVL, KHNYN, FBXL3, MND1, TDRD12, CD33, TMEM14B, ISX, OR10D3, FEZ2, UQCRC2, CLOCK,
LIN54, H2AC20, SLCO1B3, ZDHHC1, SCRT1, NETO1, HPN, SESN2, NPY5R, CD200R1, RAB11FIP3, KPNA2, ANKDD1A, ZNF148, POU2F1, GABRA4, ENOSF1, NAP1L1, ILF2, PRKAG1, HSD11B1L, DLGAP1, BCDIN3D, PTPRD, PHAX,
PSME3, RPS6KA5, MERTK, PCLO, ZNF177, DNAJB9, XPO1, CDHR4, MRPS6, SRFBP1, LINC02693, ATP5F1B, TNNT2, SSX2IP, ZNF784, SPRYD7, KLRG1, NAV1, LRRC61, KCNJ10, KPNA5, SSPN, SERPINE2, PRKAB2, CHTF18,
IDH3B, PARP6, KLF3, SNX21, LEF1, ERMP1, TMEM63A, GOLIM4, DONSON, CHURC1-FNTB, KLHDC3, POLQ, ZNF532, TXLNB, ELOB, DHODH, CCDC40, SYCP2, BTBD10, GPR39, NPAT, ZBED11, ERICH3, DICER1, CPED1,
FAM47B, NFATC1, MAPK14, YIF1B, SLC39A10, LHX4, RPAP2, TOM1L1, ATP5MC3, RHOT2, ADGRF1, DTWD1, NKIRAS2, CCDC30, SUGCT, BCL6, GLIS1, ATF7, C2CD3, GJA9, DGKE, TAFA2, SLC13A5, SLC17A5, UBA3,
TVP23C, CYSLTR2, H2BC4, KPNB1, MRGPRX1, ELMOD3, TBC1D9B, DDX1, ZCWPW2, TMEM161A, HDAC2, AGTPBP1, TSEN15, RGL1, UTP23, CELF1, POLB, PA2G4, PPIH, TRMT61A, CCDC93, SMARCA2, IPO5, TSHR, RPS26,
NOTCH4, CACNG2, TMEM65, S100A13, OR5AR1, RPS11, TGFBR3, NUAK2, RPL4, PRKAB1, GFPT1, OR4D9, HSD17B4, CASP3, GAB1, RAB35, BACE1, LRRN4, SYT12, LYST, MRTFA, DHRS9, SSR2, HERPUD2, FRMD7,
DPYD, EFCAB5, PRMT9, RYR2, FAM184A, TRIM36, KCNK16, GART, POLDIP3, SESN3, EEIG2, CPT2, TMTC1, ASH2L, DNASE2B, BNIP3L, MED10, ACVR2A, HOOK1, SCIN, CCDC149, IL1R1, FAM177A1, PARVB, C4orf46,
SLAMF8, CNOT12, TRAJ40, AIRIM, CCNE2, RAPGEF2, SAMD15, CYFIP2, BCL2L13, TLR7, KIAA0232, ZNF689, ADHFE1, EEF1AKMT1, EPCAM, GSE1, MYRFL, DAP3, ACTR5, FBXO34, ECPAS, CRISP3, ZNF503, TDRD7, SCGB1D2,
SCN8A, RBM34, ZDHHC17, ZNF513, PRPF18, NLN, AOPEP, ZBTB8A, ZNF326, ELF3, NDRG1, TNFSF8, NIPAL2, SKA2, RPL23A, FANCG, IL15RA, WDR93, NPR3, DRAM1, KLF4, ZBTB41, UQCC1, TTC6, UBAP1L,
AKT3, MYOF, POU2F3, SVEP1, ELAVL1, CCNC, MRGPRX3, MAML3, DNAH17, TMEM14C, PABPN1, NXT1, PCDHGA6, BTBD16, MPPED2, LRP8, RPS6KA2, RFX3, EIF3A, NCK1, EXOC4, SC5D, BBS1, IMPG1, FEZF1,
INTS8, RAB3GAP2, CEP192, SQLE, ARL14EP, ACOT13, MAMDC2, RPRD1A, F2RL1, ISY1, SRGAP3, GPR87, CLGN, WNT5A, ZNF575, ZNHIT2, EVX2, ETF1, SDCBP, MICU2, KDM4A, DMAC2L, MIER1, RERG, SSBP3,
SPCS2, CEACAM1, ELAC2, ADAP2, KANSL2, CCDC126, HBP1, CCDC62, RRP1B, BEST3, LMO3, CFAP20DC, ANTXR2, ERP29, DNAAF4, ATAD3B, OR5T3, CD86, TNIP3, CDC42BPA, LMNTD1, IL16, BTAF1, RAPGEF5, AGPAT5,
MRPL1, PPP6R3, TYRP1, PLAC8, NPR1, FGFR2, IDS, MTMR12, ZNF780B, IST1, BRD10, STK16, PKD2, SCAND3, TAF4, TUBGCP5, RIF1, GLCCI1, CD276, EML5, RAB7A, IKZF5, NGEF, SP8, FBN3,
ARHGAP42, DUT, COX4I1, COL4A5, CASC3, PHLDB1, MAP3K3, ATP6V1D, SLC30A7, SDHD, ATP5F1C, ASAH1, TEFM, RNASE7, RPL17-C18orf32, FHIT, COMMD3-BMI1, ZNF197, POLR3E, DNASE1L1, SNX3, TMED3, RPS24, NECTIN2, TYSND1,
NAIF1, ENO1, PAICS, P2RY12, MAL2, SAP18, ZNF891, NAPG, C2orf80, BCL9, CBX8, CIPC, GLP2R, SERBP1, DLX6, SIAH2, NME9, MYOM2, ZC2HC1C, SIX1, CHMP7, EIF4A1, BRD4, PIP4P2, PTHLH,
YPEL1, TRRAP, VPS26B, GALNT13, NR2F1, RUFY3, LMF1, PRB2, ZNF578, FASTKD3, SPTLC3, RPL7L1, CEP290, BCO1, PTCHD3, DCTN2, DAD1, MIX23, CASP2, RBM48, USP4, IQCN, SPATA1, PTGS2, MORF4L2,
ATG5, CX3CL1, MTA2, DGKA, CDS2, EPN3, EYA3, SLC7A6, PAIP1, OR6K2, NPFFR2, ADO, PHTF1, AP3M2, STOX2, TOMM5, UBFD1, APEH, FCSK, MYH11, EFNB2, DENND2D, SLC22A23, PTAFR, JAM2,
PLPP5, PTS, NR4A3, C8orf44, IQUB, SMG1, FIBP, GOT2, BMF, GPNMB, CACNA2D1, ST8SIA2, CCDC15, CNDP2, KIAA0513, LONP1, LCOR, RHEX, MCCC1, NAA38, PHACTR3, EPB41L2, CFLAR, NTMT1, NFKB2,
EXOC7, NSD2, AMY2B, FRA10AC1, USP40, UTP14C, BRINP2, AFF4, SULT1C2, FANCD2, ABT1, RTL9, ADRB2, LACTB, DUSP21, GMPS, MECR, GOT1L1, H2BC15, C1orf216, CCT2, CHRNA2, LARGE1, H2BC5, THOC7,
ABCC4, ERBB3, MTHFD2L, C16orf95, ZNF655, CENPM, BTF3L4, KIZ, LY6G6F, ZNF888, HSD17B2, PRAMEF9, KHDC4, ZNF620, HSPA1A, ANKRD10, NAP1L2, PAFAH1B1, PAQR3, NRXN3, FAM76B, PRR5L, PDRG1, TCL1A, ABCC10,
JPH4, PHF21B, INPP1, ADGRD1, INO80, C2orf92, CAAP1, FADS2, LARS2, RIBC2, SLC26A2, FAM193B, MTA3, AAK1, STK3, CIAO1, MMAA, CENPH, G2E3, PCID2, CFAP45, MTPAP, MAP3K8, LINS1, VPREB3,
ST20, TSPYL1, ZC3HAV1, CLEC12A, RUSC2, EEF1A2, ABCD3, OSGEP, ZNF583, TRAJ3, COG5, ARMH3, TMEM141, FLVCR1, ST3GAL1, EPSTI1, OIP5, OR4C5, U2SURP, MAPK4, UNC13C, RBM6, PLA2G4C, NKX2-2, LTN1,
LRRC46, SNRPB, ZNF800, HLTF, GABRA2, ASAP1, SRBD1, PTGFRN, BTBD1, GNAL, PRPF39, ZNF300, ADTRP, NEB, C10orf143, TRIM37, ZMYM4, IQCE, SMARCB1, OXTR, MBLAC2, LEKR1, RIOK1, ACTR1A, PAH,
SIAH1, RFC1, FAM204A, PGAM5, CRLS1, PABIR1, ORC3, CLSTN1, OTOGL, RAD21, MYOCOS, CPEB2, CCDC112, ZC3H3, GRWD1, RWDD1, INKA2, TRAPPC1, LLGL2, ATP11A, ALDH1A3, HMGCS1, BRF1, PSMA3, CEP126,
ALDOB, MRPL45, TRIP4, NUP37, GNL3, HSD17B11, ATOH8, ARL14, ZDHHC3, ZXDA, ASDURF, OR52I2, RPL30, KCNK2, ARMC9, MICOS13, NID2, RO60, PHKG2, UGGT2, MS4A7, SLC24A1, NMD3, NUMB, KDR,
MYO1H, TMUB1, RGS6, STRADB, C2orf76, THEM4, PLAAT3, SLC17A4, ZNF235, ALG9, FAT4, APPBP2, ZC3H7B, METTL14, TMCC2, SERPINA3, BLOC1S5, GP2, LRRC69, NFYC, JAML, PDE5A, OR5V1, RBPMS, GINS1,
PLOD2, GSK3B, MAPK11, RGS9, LIPA, FCRLB, VOPP1, EHMT1, B3GNT5, DTD1, C7, TRPM1, BOLA1, ATP5MC1, PRPF38A, DNALI1, ATG13, ESRP1, RASGRP4, BCL7C, GNA11, AKAP13, TRIM38, CNEP1R1, TAB3,
PTPRC, PTP4A2, FDFT1, FRMD4A, SNTB1, C11orf68, EDRF1, ZNF217, DAZAP1, HBS1L, ZNF214, TXLNA, NAB1, FAM228A, NMRAL1, PPIL1, BBS2, PIP5K1C, DMBX1, TLR1, SREK1, DPH1, ARGLU1, THAP1, DAPP1,
MYO19, SPATA18, MAPKBP1, ADAMTS6, UTP15, PCGF5, ARPC5, SPOP, ATP6AP1L, MRPS7, ASNSD1, APEX1, LMNB1, POM121C, GALNT7, PNISR, CCNB1, ARB2A, PAK3, PPA2, INTS2, UCP3, FAF2, SLC39A1, FAM110B,
MRPL24, RAD54L2, NDUFA11, TMEM168, DAB2IP, FAM216A, KRAS, ZNF512B, PMS1, SLC2A4, MRPL10, KCNAB1, DCTN6, KCNH7, FOXD3, OR8S1, VPS8, MAP3K10, DNAH12, CLTC, COL16A1, ANKRD36C, FAM53B, MICAL2, LAMP1,
BCKDHB, MYT1, ZNF26, SERPINB7, RND3, GBP5, TRIO, BUB1B, FSCB, FOXI3, DTNBP1, SMPD3, SRSF11, RBAK, ABHD18, CMC4, AZIN1, WSB2, MAP2K3, BACH2, HLA-DPB1, MUC7, ARFGAP2, MZT2A, STK10,
NPDC1, FFAR2, CFAP43, EEF1B2, UTP4, TCN2, EMC8, H1-2, GPHRB, SLC25A3, RPF2, IGSF10, WWP1, ACACB, TMEM62, POGZ, EPS8, TSN, DENND2A, TMEM186, RBM15, CATSPERD, YDJC, YJU2B, VPS4A,
ACOT12, BOK, HSPA6, SEPTIN7, THBS3, PCMT1, SLC18B1, ARRB2, SLC38A6, CLN8, CSNK1G3, CEP76, UHRF2, MRPS18C, MYLK, EIF5, NRARP, FBXO9, CUBN, ACER2, CWC27, ABCC5, SPACA6, SMCP, ACSS2,
RPL12, OSBPL6, UBN1, KERA, ALPK1, SMC5, FCRLA, DNAI4, PIK3C2A, AMELX, MLLT10, TXNIP, TNKS2, PUM2, RNF186, FZD1, DOCK9, IGFLR1, PRKCD, EMX1, HIPK2, PCNX2, ITGB8, SPATS2, STT3B,
TSLIG1, TULP4, LPCAT3, GALNT2, OAT, NUDT21, IRF2BP2, VAX1, SDK2, FOXO1, AGO2, EFCAB3, EIF2S3, DHDDS, ANXA2, GIN1, RALBP1, CHIA, OR13C2, RC3H1, FECH, LSM10, AGPAT4, ARHGAP32, FURIN,
SNAP47, VAMP8, ARHGEF10, KCNJ16, LONP2, PSMB3, GIT2, GCNT7, ACTR3, ST3GAL6, RNF138, MRPL39, EID2, SPP2, ESR2, GTF2H3, CEP170, ZNF395, MANEA, SH3YL1, RASSF8, CCR5, ADH7, COPB1, IRAK4,
ZNF644, CYP4F11, TENT2, LCE1F, PHACTR1, PAPOLG, KDM5C, VCL, CLNK, NCALD, CBY1, SRCAP, COPZ1, PLXNC1, ZNHIT3, EMP2, KCNS3, XRN1, OR1J4, SLC30A9, NUP88, CDC42SE2, H2BC13, KRIT1, CSDE1,
MFN2, SPDL1, DNPEP, DUSP3, DNAJC2, SASH1, SFR1, RSRC1, DCAF8, PLXDC1, RIPK4, TNFRSF10C, ALG13, JADE1, PRICKLE4, SRSF2, AKT2, ACSL1, ANKRD23, EID1, CDH26, GPR160, ANKRD34A, AMBRA1, RMDN3,
ANKRD54, NOXO1, CNTNAP3B, COX7A2L, PELI2, CDC42EP4, TRMT1L, TMEM134, CDK5RAP2, OFCC1, PLCB4, POLR2H, PTGR3, STX19, WDR44, KLHL20, UBE2I, GPRC6A, PFKP, NBPF11, UGDH, NEK9, CNOT4, PRR19, PLAC1,
KRR1, MORC4, RIC8A, SPAG9, SLC35A3, MCOLN1, FARP2, S100A11, C1orf105, ZNF205, RGPD2, NMRK1, ESAM, CENATAC, ANO2, LCE3E, ZNF713, RPS28, GPR85, NR3C1, ANG, CSAD, C5orf46, EMC9, MRPL16,
STXBP2, ZNF106, PCDHA1, CXCL10, NR5A2, PARS2, CFAP44, PJVK, HEG1, IL17RB, CMC2, TOX4, PROM1, TTC1, CD2, NXPE2, PEX2, MMP10, SPSB4, TRPC3, ZNF445, KIF1B, MON1B, TNIP1, CEP135,
SSRP1, HP, PIAS2, PPP2R5A, FGF5, ANKDD1B, HDX, SNTB2, BCL2L12, ZSCAN5B, RGL2, MIPOL1, REST, FTSJ1, MCF2L, SGK1, ZW10, VSTM4, C1GALT1, ADK, KCNIP4, IFT38, PELP1, PPIF, OTP,
CRIM1, BEX4, OR7A17, PTTG1, NEMP1, MGST3, FBXO38, FMNL2, RNF43, NDRG2, TMEM238L, RASGRF2, AK2, SCO1, CLDN7, EFHD1, VPS13A, ACAT1, CUL5, CTDNEP1, CLTCL1, TSC22D1, SPTLC2, NR3C2, IGFL4,
ZNF236, FOXP2, PPM1L, TMTC3, MAGI1, PPP1R26, AP3M1, TNFSF10, TTC21A, SUCLA2, SIL1, HOXB9, SEC23IP, SPINK5, RFK, SLC40A1, SLC39A7, DUSP22, OR10A6, NUP188, HEBP2, SAMHD1, HINT2, PAK6, NPNT,
PRKG1, AACS, ADIPOQ, ATP5MJ, ZNF248, RCN3, TOX2, LDAH, NDUFS5, SQSTM1, CSF1R, BRI3BP, ZNF559, PRKACA, TMEM243, RIOX2, ABHD12B, ENY2, ETFDH, RBM25, NOL11, RNF4, IL2RG, MAN1A1, EPHA1,
ZMIZ1, MOV10, CDKN1B, KPNA4, CTSL, NOTCH2NLA, SEMA6D, DNM1L, SKIDA1, ATG4C, HMGN5, TMEM234, CBX3, THBS4, PARVG, OTUD7A, KMT2C, MRPS10, UTS2, RNASET2, B3GALT1, TRPM7, TBC1D1, ANKRD12, LUC7L3,
STAG2, NLK, NIN, ARSB, CREB5, GRID2, TBC1D5, ACCS, LOC114841037, STIM1, POT1, NTM, ZBTB14, RSPH14, SSTR5, GPAT4, IGSF11, WSCD2, ATP6V1E1, PPARA, RBFOX1, RIMS1, KRTAP21-1, LRP12, RGS22,
CALM2, MIDEAS, CSE1L, SIAH3, GPHN, SERGEF, LRRC7, CAPN14, RUNDC1, C18orf32, SGPP1, C5orf63, LAMP5, FSTL4, NKIRAS1, NEBL, PPP1R42, NMNAT2, FGD4, WNK1, NCAPG, CTNNB1, SPTBN2, SLC33A1, CXCL11,
ATP6V0D1, CNP, TPGS2, BNIP2, NDUFS7, TAAR6, TUBD1, E2F5, PSMD10, PDHX, KRT37, PFAS, GABARAPL1, NR0B2, SNX16, JPH1, ABCA10, ZNF850, PRR3, PSTPIP2, SKP1, RIMOC1, INTS13, SLC35E1, WDR64,
P3R3URF-PIK3R3, MBNL2, USP15, IVNS1ABP, DIMT1, KMT5A, TATDN2, LRRC31, MOSPD2, RNF185, TIMM44, IFT74, AFG1L, KRTAP3-1, NDUFS1, TECPR1, RBL2, PEX10, BRSK2, ALCAM, SNCG, GOLGB1, CAPN8, POLR1F, SERPINB10,
LBHD1, LETM2, BRWD3, SLC22A24, SMARCAD1, SNX10, SRSF5, TLN2, MAP3K4, ASB1, DNM2, SRRM1, DEUP1, CCDC150, SERTAD2, GCLM, PIK3R4, TNFSF15, THBS2, CFTR, CIAPIN1, PCBP2, APPL2, ZNF254, APH1A,
HECTD1, SYNE1, GLIS2, NFKBIA, MRGPRD, DMXL2, SNX18, ERRFI1, ITIH1, VPS13B, SGO2, THSD4, OTUB2, MTCL3, PHF7, KSR1, USP53, TMEM78, SRSF8, MIIP, RTN4, LEMD2, GRPEL1, DOCK2, RTTN,
AASS, CALM1, RPS27, A2ML1, ZGRF1, ZC3H15, UMAD1, MAP3K13, GOLGA7, PCDHGA2, SLC7A8, FYCO1, MAPKAPK5, L3MBTL1, PAM16, PDCD6, DNHD1, SLC39A9, LMOD2, REV3L, HDDC2, GTF2H4, TAS2R1, VAT1, MTUS2,
FASTK, BMPR1A, OR52E6, DCP2, DDX60L, CSTA, ITSN2, BARD1, RANBP17, SUSD6, SH3BGRL, TSTD2, SERPINI2, MTRFR, CADPS2, FAM111A, CEP78, GORASP2, ZFP36L1, FOXJ2, RIC8B, OR8H1, SNX14, SCN2A, CPEB3,
POMGNT2, MED30, OSCAR, PNPLA7, SLC35D2, SLC2A5, TRMU, PCOLCE2, C4orf51, IL13RA2, CDH1, RASSF4, AVPR1B, ZBTB49, IL1RN, CLPTM1L, EEF2, LEMD3, OSER1, ZNG1C, DCUN1D4, SPEG, FXR2, XKR3, GXYLT2,
ADGRA2, NFATC2IP, NHLH2, WDR11, UBE2U, RPL37, DNAJB12, RBM26, MAP1LC3B2, NOL4, CPD, ALKBH1, TSNAX, SPAM1, COL21A1, VPS53, NR1I2, ELMO2, STXBP5, PDCD5, GOLGA1, RHEB, ACBD5, OR11G2, RBM5,
OAS1, EVL, VMP1, WDR19, LYPLA1, CDK2AP1, TMEM138, ATF2, FNBP1, POLR3B, EML2, SAMD9, TMEM156, TMX4, FLOT1, PBX1, NR2C1, GTF3C3, UBA6, IARS2, ZNHIT6, ANP32A, CLXN, GNAI3, RPS27L

Transcription factor: ONECUT2 (one cut homeobox 2)
